Organism: Macaca mulatta
Source: Gene Ontology annotations
Aspect: molecular function
Evidence codes: IEA electronic annotation

Genes annotated directly (1):
- SNU13 (small nuclear ribonucleoprotein 13): enables, IEA

GO term: box C/D sno(s)RNA binding
Binding to a box C/D small nucleolar RNA.
Identifier: GO:0034512
Parent terms: is a snoRNA binding
